# Glossitis

Organism: Homo sapiens
Source: DisGeNET, all sources
Class: Disease or Syndrome

Score 0.1 to 0.3 (5):
PTPN22 SLC39A4 LMBRD1 SLC46A1 SLC6A19

Score below 0.1, mostly text-mined (2):
ERVK-6, ERVK-32

UMLS: C0017675
